cannabinoid biosynthetic process
Sus scrofa, Gene Ontology annotations

The chemical reactions and pathways resulting in the formation of cannabinoid.

Identifier: GO:1901696
Synonyms: cannabinoid anabolism; cannabinoid biosynthesis; cannabinoid formation; cannabinoid synthesis
Parent terms: is a biosynthetic process
Aspect: biological process
Evidence codes: IEA electronic annotation

Genes annotated directly (1):
- ALOX15B (arachidonate 15-lipoxygenase type B): involved in, IEA
